Organism: Homo sapiens
Source: Harmonizome dataset COMPARTMENTS Text-mining Protein Localization Evidence Scores
Set type: cellular component
Association: protein-cellular component associations from automated text-mining of biomedical literature
Measurement: association by text-mining

Genes (28):
- COL17A1 (collagen type XVII alpha 1 chain)
- COL25A1 (collagen type XXV alpha 1 chain)
- COL13A1 (collagen type XIII alpha 1 chain)
- LAIR1 (leukocyte associated immunoglobulin like receptor 1)
- FURIN (furin, paired basic amino acid cleaving enzyme)
- ADAM9 (ADAM metallopeptidase domain 9)
- LAIR2 (leukocyte associated immunoglobulin like receptor 2)
- GLDN (gliomedin)
- ADAM10 (ADAM metallopeptidase domain 10)
- LAMC2 (laminin subunit gamma 2)
- PKP1 (plakophilin 1)
- TXNDC9 (thioredoxin domain containing 9)
- CDH11 (cadherin 11)
- SFN (stratifin)
- BMP1 (bone morphogenetic protein 1)
- KRT16 (keratin 16)
- PHF1 (PHD finger protein 1)
- NFASC (neurofascin)
- ITGB4 (integrin subunit beta 4)
- NRCAM (neuronal cell adhesion molecule)
- TIMP3 (TIMP metallopeptidase inhibitor 3)
- ADAM17 (ADAM metallopeptidase domain 17)
- ITGA6 (integrin subunit alpha 6)
- COL7A1 (collagen type VII alpha 1 chain)
- S100B (S100 calcium binding protein B)
- EDA (ectodysplasin A)
- MLANA (melan-A)
- LGALS3 (galectin 3)

Set: transmembrane collagen trimer
Any collagen trimer that passes through a lipid bilayer membrane. (Gene Ontology, GO_0030936)
